# PMC5049997-mmc1.xlsx-Supplementary Table 2 down-Supplementary Table 2 Transcripts That Significantly Decrease With Cancer Therapy

Organism: Homo sapiens
Source: Enrichr library Rummagene signatures
Set type: gene sets mined from supplementary tables of open-access papers
Resource: https://rummagene.com/

Labelled down (24):
- AKR1E2 (aldo-keto reductase family 1 member E2)
- EDAR (ectodysplasin A receptor)
- WWC2 (WW and C2 domain containing 2)
- MMP28 (matrix metallopeptidase 28)
- DSC1 (desmocollin 1)
- ADTRP (androgen dependent TFPI regulating protein)
- SLC16A10 (solute carrier family 16 member 10)
- KBTBD11 (kelch repeat and BTB domain containing 11)
- PFN2 (profilin 2)
- RBM11 (RNA binding motif protein 11)
- PTK2 (protein tyrosine kinase 2)
- IGF1R (insulin like growth factor 1 receptor)
- BEX3 (brain expressed X-linked 3)
- AK5 (adenylate kinase 5)
- GNG7 (G protein subunit gamma 7)
- GSTM3 (glutathione S-transferase mu 3)
- ACVR1C (activin A receptor type 1C)
- CCR7 (C-C motif chemokine receptor 7)
- STAP1 (signal transducing adaptor family member 1)
- HOOK1 (hook microtubule tethering protein 1)
- PLCL1 (phospholipase C like 1 (inactive))
- LRP6 (LDL receptor related protein 6)
- TCEA3 (transcription elongation factor A3)
- PLAG1 (PLAG1 zinc finger)

Study: PMC5049997
